microRNA set: endoderm formation (GO:0001706)
Species: Homo sapiens
Database: miEAA, GO Annotations indirect mature

microRNAs (252):
hsa-miR-32-5p, hsa-miR-4780, hsa-miR-520a-3p, hsa-miR-134-5p, hsa-miR-6736-3p, hsa-miR-3135b, hsa-miR-222-5p, hsa-miR-448, hsa-miR-29b-3p, hsa-miR-92a-3p, hsa-miR-4482-3p, hsa-miR-186-3p, hsa-miR-1286, hsa-miR-526b-3p, hsa-miR-5197-3p, hsa-miR-5694, hsa-miR-5571-3p, hsa-miR-6828-5p, hsa-miR-98-5p, hsa-miR-6858-3p, hsa-miR-203a-3p, hsa-miR-6849-3p, hsa-miR-4676-5p, hsa-miR-6883-5p, hsa-miR-6894-5p,
hsa-miR-181b-5p, hsa-miR-302d-3p, hsa-miR-582-5p, hsa-miR-5700, hsa-miR-6820-3p, hsa-miR-3664-3p, hsa-miR-590-3p, hsa-miR-520e-3p, hsa-miR-3613-3p, hsa-miR-659-3p, hsa-miR-4796-3p, hsa-miR-575, hsa-miR-27b-3p, hsa-miR-627-3p, hsa-miR-664a-3p, hsa-miR-1910-5p, hsa-miR-16-1-3p, hsa-miR-8077, hsa-miR-2113, hsa-miR-200a-3p, hsa-miR-1233-5p, hsa-miR-512-3p, hsa-miR-6802-3p, hsa-miR-4678, hsa-miR-6893-5p,
hsa-miR-1249-5p, hsa-miR-7160-5p, hsa-miR-6797-5p, hsa-miR-5584-5p, hsa-miR-4252, hsa-miR-181a-5p, hsa-miR-367-3p, hsa-miR-1287-5p, hsa-miR-4728-5p, hsa-miR-873-5p, hsa-miR-655-5p, hsa-miR-512-5p, hsa-miR-6511b-5p, hsa-miR-6793-3p, hsa-miR-185-5p, hsa-miR-519d-3p, hsa-let-7c-5p, hsa-miR-605-5p, hsa-miR-627-5p, hsa-miR-8055, hsa-miR-5186, hsa-miR-1324, hsa-miR-4705, hsa-miR-4733-3p, hsa-miR-302a-5p,
hsa-miR-4659a-3p, hsa-miR-943, hsa-miR-5695, hsa-miR-1292-5p, hsa-miR-6778-5p, hsa-miR-6799-5p, hsa-miR-4775, hsa-miR-6866-3p, hsa-miR-122-5p, hsa-miR-3529-3p, hsa-miR-520d-3p, hsa-miR-27a-3p, hsa-miR-4264, hsa-let-7e-5p, hsa-miR-6862-3p, hsa-miR-182-3p, hsa-miR-4695-5p, hsa-miR-3912-5p, hsa-miR-3689b-3p, hsa-miR-200c-3p, hsa-miR-9-5p, hsa-miR-671-5p, hsa-miR-29c-3p, hsa-miR-106a-5p, hsa-miR-520h,
hsa-miR-152-5p, hsa-miR-4742-3p, hsa-miR-3686, hsa-miR-3164, hsa-miR-335-5p, hsa-miR-7159-3p, hsa-miR-597-3p, hsa-miR-302a-3p, hsa-miR-3609, hsa-miR-4776-3p, hsa-miR-6780a-5p, hsa-miR-7106-5p, hsa-miR-520c-3p, hsa-miR-924, hsa-miR-6811-5p, hsa-miR-6089, hsa-miR-6804-3p, hsa-miR-1304-3p, hsa-miR-5010-3p, hsa-miR-4530, hsa-miR-124-3p, hsa-miR-373-3p, hsa-miR-5011-5p, hsa-miR-548c-3p, hsa-miR-100-3p,
hsa-miR-129-5p, hsa-miR-4471, hsa-let-7a-5p, hsa-miR-181c-5p, hsa-miR-7855-5p, hsa-miR-3157-3p, hsa-miR-4458, hsa-miR-3194-5p, hsa-miR-922, hsa-miR-1827, hsa-miR-26a-5p, hsa-miR-302b-3p, hsa-miR-606, hsa-miR-552-5p, hsa-miR-4659b-3p, hsa-miR-8059, hsa-miR-25-3p, hsa-miR-302c-3p, hsa-miR-4640-5p, hsa-miR-20a-5p, hsa-miR-101-3p, hsa-miR-935, hsa-miR-6895-5p, hsa-miR-181d-5p, hsa-miR-372-3p,
hsa-miR-141-3p, hsa-miR-3667-3p, hsa-miR-6807-5p, hsa-miR-150-5p, hsa-miR-190a-3p, hsa-miR-3118, hsa-miR-4722-5p, hsa-miR-4728-3p, hsa-miR-4663, hsa-miR-26b-5p, hsa-miR-623, hsa-let-7i-5p, hsa-miR-520g-3p, hsa-miR-298, hsa-miR-151a-5p, hsa-miR-20b-5p, hsa-miR-3689a-3p, hsa-miR-6780b-3p, hsa-miR-3130-3p, hsa-miR-4668-5p, hsa-miR-145-5p, hsa-miR-665, hsa-miR-2114-5p, hsa-miR-302c-5p, hsa-miR-192-3p,
hsa-let-7d-5p, hsa-miR-218-1-3p, hsa-miR-3689c, hsa-miR-139-3p, hsa-miR-302d-5p, hsa-miR-4433a-3p, hsa-miR-500a-3p, hsa-miR-4287, hsa-miR-940, hsa-miR-634, hsa-miR-340-5p, hsa-miR-1277-5p, hsa-miR-6785-5p, hsa-miR-22-5p, hsa-miR-6079, hsa-miR-6507-3p, hsa-miR-5590-3p, hsa-miR-219b-3p, hsa-miR-548ah-5p, hsa-miR-5088-3p, hsa-miR-4500, hsa-miR-520b-3p, hsa-miR-510-5p, hsa-miR-30b-3p, hsa-miR-146a-5p,
hsa-miR-200b-5p, hsa-miR-4537, hsa-miR-4768-3p, hsa-miR-642a-5p, hsa-miR-184, hsa-miR-200a-5p, hsa-miR-4290, hsa-miR-6890-3p, hsa-miR-93-5p, hsa-miR-4772-3p, hsa-miR-202-3p, hsa-miR-194-3p, hsa-miR-758-3p, hsa-miR-302f, hsa-miR-4662a-5p, hsa-miR-6749-3p, hsa-miR-6134, hsa-let-7f-5p, hsa-miR-874-3p, hsa-miR-106b-5p, hsa-miR-6787-3p, hsa-miR-6784-3p, hsa-miR-455-3p, hsa-let-7b-5p, hsa-miR-29a-3p,
hsa-miR-92b-3p, hsa-miR-6779-5p, hsa-miR-6840-3p, hsa-miR-4726-5p, hsa-let-7g-5p, hsa-miR-4685-3p, hsa-miR-142-5p, hsa-miR-17-5p, hsa-miR-4691-5p, hsa-miR-4519, hsa-miR-568, hsa-miR-1306-5p, hsa-miR-6808-3p, hsa-miR-6808-5p, hsa-miR-1273h-5p, hsa-miR-188-5p, hsa-miR-5002-5p, hsa-miR-4433b-3p, hsa-miR-149-3p, hsa-miR-3148, hsa-miR-363-3p, hsa-miR-4639-5p, hsa-miR-3121-5p, hsa-miR-361-3p, hsa-miR-6792-3p,
hsa-miR-302b-5p, hsa-miR-302e
